Experiment (factor, cell type, genome): CTCF BRONCHIALEPITHELIALCELL HG19
Species: Homo sapiens
Database: ChEA3, ENCODE ChIP-seq library
Content: genes bound by the factor in one ENCODE ChIP-seq experiment

Putative targets (1842):
AAAS, AADAT, AAMP, AANAT, AARS2, ABCA15P, ABCA17P, ABCA2, ABCB7, ABCC10, ABCC3, ABCD2, ABCD4, ABHD1, ABHD12, ABHD8, ABLIM3, ABR, ACAD10, ACAT1, ACBD6, ACCS, ACKR3, ACOT13, ACP2,
ACTA2, ACTL8, ADAM17, ADAM32, ADAMTSL5, ADAP1, ADD2, ADGRG3, ADGRG6, ADORA2B, ADPRS, ADSL, ADSS2, AFG3L1P, AGAP2-AS1, AGFG1, AGO1, AGPS, AHCY, AHI1, AHI1-DT, ALCAM, ALDH16A1, ALDH5A1, ALDH7A1,
ALG10, ALG13, ALG2, ALG5, ALKBH2, ALKBH3, ALKBH5, ALOXE3, AMFR, ANAPC4, ANK3, ANKIB1, ANKRD18DP, ANKRD2, ANKRD20A5P, ANKRD30BL, ANKRD31, ANKRD44, ANKRD45, ANKRD46, ANKRD52, ANKRD6, ANKRD63, ANKS6, ANO3,
ANO6, ANP32B, ANTKMT, ANXA2P2, ANXA7, AP3B2, AP4E1, APBA3, APBB1, API5, APOL4, AQP10, AQP3, AQR, ARB2A, ARF1, ARF4, ARF6, ARFGEF2, ARG2, ARHGDIA, ARL15, ARL4A, ARL8B, ARMC10,
ARMC5, ARMCX5-GPRASP2, ARPC1A, ARPC3, ARPC4-TTLL3, ARSA, ARSK, ASAH1, ASB13, ASB8, ASF1A, ASNS, ATAD2, ATAD2B, ATG16L1, ATG16L2, ATG7, ATN1, ATP10D, ATP12A, ATP1A1, ATP5ME, ATP5PO, ATP6V0B, ATP6V0E2,
ATP6V1G2, ATP8B5P, AUH, AXIN1, B3GAT3, B3GLCT, B3GNT7, B4GALNT1, BACH2, BAG1, BAHD1, BAIAP2, BAK1, BARX2, BATF2, BAZ1B, BBS10, BBS12, BCAR3, BCAS4, BCAT2, BCL2L1, BCR, BCRP2, BDH2,
BECN1, BEND3, BICRA, BIRC2, BIRC3, BLM, BLOC1S2, BLTP3A, BMP2K, BNIP1, BNIP3L, BOLA3, BOLA3-DT, BOLL, BPGM, BRAP, BRIX1, BRMS1, BTBD1, BTBD18, BTBD8, BTC, BTD, C1QBP, C1QL4,
C1RL, C1S, C2CD4A, C2CD4B, CAB39, CAB39L, CAD, CADM1, CAGE1, CALB2, CALHM5, CALM1, CALR3, CAMK2D, CAMLG, CAPG, CAPN1, CAPN13, CASK, CASP3, CASP7, CASTOR3P, CATSPERD, CATSPERG, CATSPERT,
CAV1, CAVIN1, CBLC, CBLN2, CBR4, CC2D1B, CCBE1, CCDC14, CCDC142, CCDC144A, CCDC149, CCDC163, CCDC59, CCDC6, CCDC69, CCDC7, CCDC83, CCDC88A, CCN1, CCNB1, CCND1, CCNT1, CCNYL1, CCPG1, CCT2,
CCZ1, CCZ1B, CD24, CD274, CD80, CD82, CD8A, CDADC1, CDC37L1, CDC42SE1, CDC73, CDCA7, CDCA8, CDH11, CDH2, CDH6, CDK11A, CDK17, CDK20, CDK6, CDKN2A, CDKN2B, CDKN2C, CDKN2D, CDS2,
CEBPA, CELF1, CENATAC, CENPF, CENPV, CEP104, CEP120, CEP135, CEP192, CEP20, CEP55, CEP57L1, CERCAM, CERS5, CES3, CETN4P, CFAP251, CFAP58, CGB1, CGB2, CGRRF1, CHAC1, CHAC2, CHCHD5, CHD1L,
CHD9, CHGB, CHMP5, CIAO3, CIB2, CILK1, CIRSR, CLDN1, CLINT1, CLOCK, CLTB, CLU, CLUHP3, CLUL1, CMTR1, CNIH1, CNNM3, CNOT2, CNOT7, COBLL1, COG6, COG8, COIL, COL12A1, COL21A1,
COL6A4P1, COL8A2, COMMD6, COMMD8, COMT, COMTD1, COPS4, COQ10A, COQ10B, COQ2, COXFA4L2, CPAP, CPD, CPE, CPEB3, CPNE4, CPSF1, CRACR2A, CRBN, CREB3L4, CREBBP, CREG2, CREM, CRLF3, CRYBB2P1,
CSAD, CSDE1, CSPP1, CSRNP2, CSTA, CSTF3, CT62, CTNNA2, CTPS1, CTR9, CTSC, CUL5, CUX1, CWF19L2, CWH43, CX3CL1, CXCL2, CXCR1, CYB561D1, CYP4V2, CYP51A1, CYRIB, DAGLA, DAZAP2, DBNDD1,
DCAF10, DCLRE1B, DCTN1, DCTN4, DDAH2, DDIT4, DDOST, DDX46, DDX47, DDX51, DDX6, DECR1, DEF6, DEF8, DEFB1, DENND1B, DENND3, DENND4B, DENND6B, DERA, DET1, DFFB, DGAT2, DHRS13, DHX34,
DIDO1, DIP2B, DMAC2, DMAP1, DNAJC11, DNLZ, DNM1, DNM1L, DNMT3A, DOC2B, DOC2GP, DOCK4, DOCK9, DOP1A, DPEP3, DPH6, DPH7, DPP8, DPY19L1, DPYSL3, DRC2, DRC4, DRG2, DSTYK, DTD1,
DTWD2, DUSP11, DUSP12, DUSP2, DYNC1I1, DYNC2I2, DYNLL1, DYNLT2, DYRK3, ECE2, ECHDC2, ECI1, EDAR, EDN1, EEA1, EEF1A2, EEF1AKMT2, EEF1E1, EEF2K, EFHD1, EGR4, EHD1, EHD2, EHD3, EI24,
EID2, EID2B, EIF2B4, EIF2D, EIF3D, EIF3G, EIF4EBP3, EIF5B, EIPR1, ELAC1, ELAVL4, ELF3, ELL, ELMOD1, ELOVL7, EMC9, EMG1, EML5, EMP2, ENDOG, ENOSF1, ENTPD3, ENTPD7, EOMES, EP300,
EP400, EPB41L2, EPDR1, EPN2, EPN3, EPRS1, EPS8, ERAL1, ERCC5, ERCC6, ERCC6L2-AS1, ERLIN2, ERMN, ERMP1, ERO1A, ERP29, ESM1, ESYT3, ETV1, ETV3, ETV7, EXD1, EXD3, EXOG, EXOSC1,
EXOSC6, EXT2, EXTL3, EYA4, EZR, F2R, F2RL1, F5, FABP5, FADS1, FADS2, FAM111A, FAM124A, FAM131C, FAM133B, FAM149B1, FAM161B, FAM162A, FAM168A, FAM171A2, FAM171B, FAM199X, FAM201A, FAM225A, FAM225B,
FAM3C, FAM43A, FAM50B, FAM53B, FAM66B, FAM66C, FAM66D, FAM86C2P, FAM8A1, FANCG, FANCL, FASN, FASTKD5, FBLN1, FBXL7, FBXL9P, FBXO34, FBXO4, FBXO42, FBXO43, FBXO46, FBXO6, FBXO9, FBXW5, FCHO2,
FDPS, FGF9, FGFBP2, FHIP1B, FHIP2A, FHIP2B, FIBP, FITM2, FKBP1A, FKBP1A-SDCBP2, FLRT3, FLT3LG, FMNL2, FNDC1, FNTB, FOXA3, FOXN2, FRG1, FRMD4B, FRMPD1, FSD1L, FTSJ3, FUCA1, FXR1, FXR2,
FYN, FZD8, GAA, GAB1, GABPB2, GALNT14, GALNT16, GALNT4, GALT, GAMT, GAPVD1, GATA6, GATAD1, GCHFR, GDE1, GDF15, GDPD1, GEM, GEMIN4, GEMIN7, GFM1, GGACT, GGCX, GGNBP1, GGT7,
GJA3, GJC3, GLB1L3, GLIPR1L2, GLTP, GLUD1, GLUD2, GMPS, GNAS-AS1, GNB1L, GNPDA1, GNPDA2, GOLM1, GOLPH3L, GOSR1, GOT2, GPATCH2, GPBAR1, GPBP1, GPC3, GPCPD1, GPD1, GPR156, GPR160, GPR176,
GPRC5A, GPRC5B, GPSM2, GRAMD1C, GREB1L, GRIK4, GRK2, GRK4, GRPEL2, GRPR, GSAP, GSPT1, GSTA4, GSTM1, GSTP1, GSTZ1, GTF2F1, GTF3C2, GTF3C3, GTPBP10, GTPBP4, GTSE1, GUCY1B1, GUSBP4, GYG1,
GYG2P1, GYS1, H1-1, H1-4, H4C1, H4C4, HAAO, HACL1, HACL2, HADHA, HAUS6, HBQ1, HCG11, HCG25, HDDC3, HEATR5A, HEBP2, HECTD2, HECW2, HERC3, HEXIM2, HIBADH, HIBCH, HIC1, HIF1AN,
HINT1, HINT3, HIPK3, HIVEP2, HLA-H, HLCS, HM13, HMGA2, HMGB3P1, HMGN3, HMGN4, HMGXB3, HMOX1, HMSD, HNRNPA2B1, HNRNPUL1, HOMER1, HOMER3, HOOK2, HPD, HPS1, HPS6, HS1BP3, HS3ST1, HSBP1L1,
HSD17B6, HSD3B7, HSPA14, HSPA2, HSPA4L, HSPH1, HTR1E, HTR7, HTT-AS, HYCC2, HYKK, IBA57, IER2, IER3IP1, IER5L, IFFO1, IFI27L2, IFI35, IFT38, IFT43, IFT46, IFT74, IGBP1, IGFBP5, IL15RA,
IL1RAP, IL6R, IL6ST, IMPDH2, INCENP, INKA2, INO80D, INPP4A, INPP5F, INSYN2B, INTS1, INTS3, INTS9, IPO9, IQCB1, IQGAP2, IRAG1-AS1, IRAK2, IRAK4, IRF1, IRF9, ISM1, ITFG1, ITGA1, ITGA3,
ITGA6, ITGB3, ITGB4, ITPK1, ITPRIPL2, IWS1, IZUMO4, JADE1, JADE2, JAGN1, JAK2, JRK, JUNB, KAT2B, KAT5, KAT6B, KCNA4, KCNC1, KCNF1, KCNJ11, KCNJ6, KCNT1, KCTD12, KCTD18, KDELR1,
KDM3B, KHK, KIAA1191, KIF20B, KIF21A, KIF27, KIF5A, KIF9, KIFAP3, KIFBP, KIFC3, KITLG, KLHDC2, KLHDC9, KLHL18, KLHL27, KLRG2, KMT2E, KMT2E-AS1, KRI1, KRIT1, KRR1, KRT15, KRT17, KRTCAP2,
KY, KYAT1, KYNU, LAMA2, LAMB2, LCE1E, LCN10, LDAF1, LIN7B, LIN9, LINC00240, LINC00460, LINC00466, LINC00475, LIPA, LIX1, LMBR1L, LMTK2, LPAR3, LPGAT1, LPIN3, LRIF1, LRIG3, LRRC36, LRRC47,
LRRC59, LRRC71, LRRC8C, LRRC8C-DT, LRRFIP2, LRRK2, LRRTM3, LRWD1, LSM11, LTB4R, LTBR, LUC7L2, LXN, LYAR, LYPD6B, LYSMD1, LZTS2, MACC1, MALAT1, MALL, MAMLD1, MAN2A1, MAN2C1, MAP3K1, MAP3K20,
MAP4K2, MAP4K5, MAPK1IP1L, MAPT, MARCHF5, MARCHF8, MARVELD2, MARVELD3, MAST1, MAT1A, MAT2B, MATK, MAU2, MB21D2, MBD2, MBNL3, MCF2L-AS1, MCFD2, MCIDAS, MCM3AP-AS1, MDC1, MDM2, MDM4, MDP1, MEAF6,
MECR, MED12L, MED17, MED25, MED26, MED4, MELTF-AS1, MEST, METTL14, METTL2A, METTL2B, MICAL1, MICAL3, MICALL1, MIEN1, MIF4GD, MIMS1, MINDY2, MIPEP, MIR100HG, MIR1247, MIR1281, MIR130A, MIR1322, MIR152,
MIR155HG, MIR22, MIR2277, MIR22HG, MIR31HG, MIR330, MIR375, MIR3928, MIR3939, MIR4515, MIR4664, MIR4683, MIR4783, MIR614, MIR636, MIR663A, MIS18BP1, MKKS, MKNK1, MKNK2, MLH3, MLLT11, MMAA, MMP10, MND1,
MNMIP1, MOB1B, MOB2, MOB3B, MOCS3, MORF4L2, MORN4, MOV10, MPHOSPH6, MPPED2, MPZL2, MREG, MRM1, MRPL12, MRPL23, MRPL34, MRPL38, MRPL39, MRPL55, MRPS2, MRPS28, MRPS31, MRPS33, MS4A15, MSL1,
MSL3, MSRA, MT1DP, MTCH2, MTDH, MTERF1, MTF2, MTFMT, MTHFD1L, MTMR6, MTMR9, MUS81, MYBL1, MYCBP, MYCBPAP, MYH10, MYH7B, MYO18A, MYO19, MYO9A, MZT2A, N4BP1, N4BP2, N4BP2L2, NAA16,
NAA20, NAA80, NAAA, NABP2, NADK2, NAE1, NAGK, NAPB, NBEA, NBL1, NBN, NBPF10, NCAPH2, NCBP2, NCEH1, NCKAP1, NCKIPSD, NCOA3, NCOA4, NCOA5, NCOR1, NCSTN, NDC1, NDRG1, NDST2,
NDST3, NDUFA7, NDUFAB1, NDUFAF4, NDUFB10, NDUFB11, NDUFB7, NDUFV1, NECAP2, NEDD4, NEK4, NEK5, NELFA, NEURL2, NEURL3, NF1, NF2, NFE2L3, NFKBIA, NFKBIL1, NFS1, NFU1, NGFR, NHLRC1, NIBAN1,
NIBAN2, NIP7, NIPA1, NIPAL2, NKIRAS1, NKX2-1, NLE1, NLRX1, NMNAT1, NMT2, NMU, NMUR1, NOB1, NOC3L, NOC4L, NOCT, NOL7, NOL9, NOM1, NOP10, NOP2, NOXA1, NPDC1, NPM2, NPPC,
NPR1, NPY1R, NR2C1, NR4A3, NRF1, NRG2, NRIP2, NRTN, NSG2, NSL1, NSMCE1, NSMCE4A, NSUN6, NT5DC3, NTHL1, NTRK2, NUCB1, NUDT17, NUDT21, NUDT22, NUF2, NUP43, NUS1, NXPH3, OAS3,
OAZ1, OCIAD2, OCRL, ODAD1, ODAD3, OGFRL1, OPA1, OPA3, OSBPL1A, OSBPL3, OSBPL6, OSGEPL1, OSTF1, OTUD4, OVCA2, OXTR, P4HA1, P4HTM, PAIP1, PAIP2, PAK1, PAK6, PALM3, PANK2, PARL,
PARP1, PARP3, PARVA, PAX9, PBLD, PCCB, PCDH15, PCDH7, PCDHA4, PCDHAC1, PCDHB10, PCDHB5, PCDHB7, PCDHGA11, PCDHGA12, PCDHGA2, PCDHGB7, PCGEM1, PCGF5, PCGF6, PCID2, PCLO, PCM1, PCNA, PCNX1,
PCP4, PCSK5, PDAP1, PDCD11, PDCL3, PDE3B, PDE4A, PDGFD, PDGFRL, PDLIM1, PDRG1, PDS5A, PDS5B, PDSS2, PDXDC1, PDZD9, PELI2, PERP, PES1, PF4V1, PFDN4, PFKFB2, PHAX, PHB2, PHC3,
PHKB, PHKG1, PHLDA3, PHTF2, PIERCE2, PIGC, PIGH, PIGO, PIGW, PIH1D2, PIK3IP1, PIN1, PINK1, PINX1, PIR, PISD, PITPNA, PKHD1L1, PKIG, PKN2, PKN3, PKP1, PLA2G3, PLCB3, PLEKHA8P1,
PLEKHJ1, PLIN5, PLOD3, PLPP3, PLPP6, PLRG1, PLXNB3, PMEPA1, PMPCB, PNPLA4, PODNL1, POFUT1, POFUT2, POGK, POLDIP2, POLDIP3, POLE2, POLH, POLR1F, POLR2C, POLR2F, POLR2H, POLR2J, POLR2J3, POLR3A,
POLR3B, POLR3E, POLRMT, POM121, POMP, POMT2, POP1, POPDC1, POU2F1, PPA2, PPAT, PPCS, PPID, PPIF, PPIH, PPM1F, PPM1K, PPP1CB, PPP1R14A, PPP1R37, PPP1R3D, PPP1R7, PPP1R9A, PPP2CB, PPP3CC,
PPP4C, PPP6C, PPT1, PRAME, PRCP, PRDM1, PRDM4, PRDX3, PRDX5, PRECSIT, PREP, PRIM1, PRKCG, PRKCQ, PRKRA, PRPF18, PRPF40B, PRR16, PRSS21, PRSS30P, PRSS41, PRSS50, PRTFDC1, PSD3, PSMB4,
PSMC3IP, PSMD5, PSMD6, PSMD8, PTGER1, PTGS2, PTK2, PTP4A2, PTPN1, PTPN13, PTPN9, PTPRE, PTPRK, PTPRM, PTPRU, PUF60, PUS7L, PXDC1, PXYLP1, QDPR, QRFP, QSOX1, R3HCC1, RAB11A, RAB11FIP2,
RAB14, RAB1A, RAB21, RAB24, RAB2B, RAB30, RAB6A, RABGGTA, RAD1, RAD21-AS1, RAD51D, RALA, RALGAPA1, RANBP9, RAPGEF3, RAPGEF6, RARS1, RASGEF1C, RASGRP1, RAX, RBBP6, RBM10, RBM17, RBM19, RBM34,
RBM45, RBM47, RBM48, RBM7, RBPJ, RCAN2, RCC2, RDX, REEP5, REL, REPS1, RERE, RERG, RETREG2, REXO2, RFC2, RFESD, RFXAP, RGMB, RGPD8, RGS5, RGS7BP, RGS9, RHBDD2, RHBDD3,
RHOB, RHOC, RHOT1, RHOT2, RIDA, RINT1, RMDN1, RNASE8, RND3, RNF114, RNF123, RNF125, RNF141, RNF144A, RNF150, RNF185, RNF216, RNF216P1, RNF217-AS1, RNF39, RNF6, RNF7, RNLS, ROMO1, ROR1,
RP9P, RPF2, RPGR, RPIA, RPL10A, RPL11, RPL18, RPL22L1, RPL26, RPL26L1, RPL29, RPL3, RPL36, RPL36A, RPL36A-HNRNPH2, RPL38, RPL39L, RPL5, RPLP0, RPP14, RPP40, RPS15, RPS20, RPS3A, RPS4X,
RRP1, RRP8, RRS1, RSAD1, RSBN1L, RSF1, RSPH3, RTN3, RTTN, RUBCN, RUFY2, RUFY4, RWDD1, RWDD3, RWDD4, SAAL1, SAE1, SAFB, SARAF, SCAF8, SCAMP1, SCAP, SCARA5, SCN2A, SCN3A,
SCNM1, SCO1, SCO2, SCRN2, SCRN3, SDC1, SDHC, SEC13, SEC14L1, SEC23A, SECISBP2L, SELL, SEMA3C, SEMA3G, SEPTIN2, SEPTIN7P2, SEPTIN7P9, SERPINI1, SERTAD2, SETDB1, SF1, SF3A3, SF3B2, SFI1, SGCE,
SGCZ, SGSM3, SH3BGRL3, SH3GL1, SH3GLB1, SH3KBP1, SH3RF1, SIDT1, SIRT4, SKIL, SLAIN2, SLC14A2, SLC16A1, SLC16A14, SLC16A9, SLC19A1, SLC19A2, SLC1A4, SLC22A17, SLC25A11, SLC25A22, SLC25A37, SLC25A38, SLC25A4, SLC25A48,
SLC25A5-AS1, SLC25A51, SLC26A6, SLC27A2, SLC2A11, SLC2A8, SLC30A5, SLC31A2, SLC34A2, SLC35B4, SLC36A1, SLC37A2, SLC37A3, SLC37A4, SLC38A11, SLC38A4, SLC39A3, SLC39A6, SLC44A3, SLC48A1, SLC4A2, SLC50A1, SLC60A2, SLC61A1, SLC6A15,
SLC9A2, SLC9A5, SMAD3, SMARCD1, SMCHD1, SMPD2, SMPDL3B, SMTNL2, SNAI3-AS1, SNAPC5, SNAPIN, SNAR-G1, SNAR-G2, SNHG11, SNHG12, SNHG20, SNHG7, SNORA17A, SNORD111B, SNORD1C, SNRNP40, SNRPD1, SNU13, SNX10, SNX13,
SNX19, SNX7, SOCS2, SOCS4, SOCS5, SORL1, SOS1, SOX13, SPAST, SPATA13, SPATA20, SPATS2, SPATS2L, SPC24, SPECC1, SPEF2, SPG11, SPOCD1, SPOCK1, SPRYD4, SRBD1, SREBF2, SREK1IP1, SRGAP3, SRM,
SRRM3, SRRT, SRSF10, SRSF3, SRSF4, SRSF9, SSR3, SSRP1, STAG1, STAG2, STAM2, STARD10, STARD3, STAT1, STEAP1, STEAP1B, STEAP2, STIP1, STK32A, STOML1, STX16, STX16-NPEPL1, STX17, STX18, STX18-AS1,
STYK1, STYX, SUGT1P3, SULF2, SULT2B1, SUMF2, SYCE3, SYN3, SYNGR1, SYPL1, SYT12, SYT9, SYTL1, SYTL2, TAB1, TADA1, TAF12, TAF13, TAF1C, TAF5, TAFA2, TAMM41, TATDN3, TBC1D14, TBC1D20,
TBC1D2B, TBPL2, TBX1, TBX21, TCHP, TCIRG1, TCN1, TCN2, TCTN1, TCTN3, TDRD7, TEN1, TEN1-CDK3, TES, TESK2, TEX261, TFIP11, TGDS, TGFBI, TGS1, THAP2, THAP8, THOC2, THOC5, THUMPD3,
THYN1, TIAM1, TICAM1, TIFA, TIGD4, TIMCC, TIMELESS, TIMP2, TIPARP-AS1, TIPRL, TK1, TLCD1, TLE3, TLL2, TLR1, TLR10, TLR2, TLR6, TM2D3, TM7SF3, TMBIM1, TMBIM4, TMC4, TMC5, TMC7,
TMED1, TMED3, TMED9, TMEM106C, TMEM107, TMEM11, TMEM116, TMEM128, TMEM145, TMEM14A, TMEM150A, TMEM164, TMEM18, TMEM184A, TMEM208, TMEM221, TMEM222, TMEM223, TMEM242, TMEM255B, TMEM44, TMEM51, TMEM87A, TMOD4, TMPRSS12,
TMT1B, TMTC2, TMX4, TNFRSF21, TNPO1, TNR, TNS1, TNS3, TOM1, TOM1L1, TOMM20L, TOMM22, TOMM7, TOR2A, TOX4, TP53I11, TPCN1, TPD52L1, TPGS2, TPH2, TPM1, TPPP3, TPST1, TRA2B, TRAF1,
TRAF4, TRAF6, TRAM1, TRAPPC11, TRAPPC5, TRAPPC6B, TRIB1, TRIB3, TRIM59, TRPC4AP, TRPT1, TSC2, TSC22D3, TSEN15, TSFM, TSLIG3C, TSPAN6, TSSK3, TTC13, TTC21B, TTC33, TTC4, TTC5, TTLL4, TTPAL,
TTYH1, TUBA4A, TUBBP5, TUBGCP3, TUBGCP5, TUFM, TUT1, TWSG1, TXNRD1, TXNRD2, TYSND1, TYW3, UACA, UBA6, UBA6-DT, UBAC1, UBAC2-AS1, UBAP2, UBE2L6, UBE2Q2P1, UBE3D, UBFD1, UBL7, UBOX5, UBR3,
UBR7, UCHL5, UGGT2, ULBP1, ULK3, UNC13B, UNC79, UQCRC1, UQCRFS1, USP15, USP2, USP25, USP4, USP51, UTP25, UTP6, VCF1, VDAC1, VIRMA, VPS13C, VPS25, VPS36, VPS37A, VPS37C, VPS37D,
VPS4A, VPS8, VRK2, VTI1A, VWA1, WBP2, WDFY2, WDR18, WDR41, WDR70, WFDC10A, WIF1, WIPF2, WLS, WRAP73, WRNIP1, WWC3, WWOX, XPR1, XRN2, XTBD1, XYLB, YAP1, YARS2, YBX3,
YDJC, YKT6, YLPM1, YME1L1, YTHDC1, YTHDF2, ZBBX, ZBED11, ZBTB33, ZBTB45, ZBTB49, ZC3H10, ZC3H13, ZC3H7A, ZC3H7B, ZC4H2, ZCCHC4, ZCCHC9, ZDHHC1, ZDHHC5, ZDHHC6, ZDHHC7, ZFAND4, ZFP37, ZFYVE19,
ZNF114, ZNF133, ZNF140, ZNF148, ZNF180, ZNF197, ZNF212, ZNF219, ZNF22, ZNF260, ZNF266, ZNF268, ZNF280C, ZNF282, ZNF326, ZNF337, ZNF341, ZNF354B, ZNF362, ZNF384, ZNF385A, ZNF398, ZNF419, ZNF425, ZNF488,
ZNF502, ZNF525, ZNF548, ZNF554, ZNF555, ZNF582, ZNF589, ZNF593, ZNF594, ZNF600, ZNF605, ZNF607, ZNF611, ZNF638, ZNF641, ZNF646, ZNF649, ZNF674, ZNF691, ZNF696, ZNF697, ZNF701, ZNF740, ZNF746, ZNF765,
ZNF767P, ZNF783, ZNF785, ZNF786, ZNF789, ZNF805, ZNF814, ZNF835, ZNF883, ZNHIT1, ZNRF2, ZRANB2, ZSCAN12, ZSCAN20, ZSCAN25, ZSWIM7, ZSWIM8
